Gene list: PMC3135880__F5
Species: Homo sapiens
Database: Harmonizome dataset PFOCR Pathway Figure Associations 2023
Description: Survival and proliferative effects of Dilong extract on RSC96 Schwann cell (Pathway Figure Optical Character Recognition, )
Study: PMC3135880
Link: https://pfocr.wikipathways.org/figures/PMC3135880__F5.html
Set type: pathway

Genes (9):
BDNF CAT GDNF ICAM1 IGF1 IGF1R NGF PCNA PLG
